neurodevelopmental disorder with spasticity, thin corpus callosum, and decreased brain white matter
Mus musculus, Alliance of Genome Resources disease annotations

An autosomal recessive intellectual developmental disorder characterized by mild to moderate global developmental delay, mildly to moderately impaired intellectual development, and progressive spasticity of the lower limbs with hyperreflexia that has material basis in homozygous or compound heterozygous mutations in the RPS6KC1 gene on chromosome 1q32.

Identifier: DOID:0070697
Synonyms: NEDSCW
Parent terms: is a autosomal recessive intellectual developmental disorder
Evidence codes: IEA electronic annotation

Associated genes (1):
- Rps6kc1 (ribosomal protein S6 kinase C1): implicated via orthology, IEA based on RPS6KC1 (Hsa)
